Organism: Mus musculus
Source: MSigDB 2026.2.Mm, GO biological process

Members (40):
- Bcl11b (B cell leukemia/lymphoma 11B)
- Cask (calcium/calmodulin dependent serine protein kinase)
- Cd109 (CD109 antigen)
- Cdh3 (cadherin 3)
- Ctsl (cathepsin L)
- Efnb2 (ephrin B2)
- Eppk1 (epiplakin 1)
- Extl3 (exostosin-like glycosyltransferase 3)
- Fgf10 (fibroblast growth factor 10)
- Fgf7 (fibroblast growth factor 7)
- Fgfr2 (fibroblast growth factor receptor 2)
- Gpr15lg (G protein coupled receptor 15 ligand)
- Has2 (hyaluronan synthase 2)
- Il17a (interleukin 17A)
- Intu (inturned planar cell polarity protein)
- Kdf1 (keratinocyte differentiation factor 1)
- Klf9 (Kruppel-like transcription factor 9)
- Lrg1 (leucine-rich alpha-2-glycoprotein 1)
- Mdk (midkine)
- Med1 (mediator complex subunit 1)
- Notch2 (notch 2)
- Ovol2 (ovo like zinc finger 2)
- Ovol3 (ovo like zinc finger 3)
- Prkd1 (protein kinase D1)
- Ptprk (protein tyrosine phosphatase receptor type K)
- Reg3a (regenerating islet-derived 3 alpha)
- Reg3g (regenerating islet-derived 3 gamma)
- Sfn (stratifin)
- Slurp1 (secreted Ly6/Plaur domain containing 1)
- Snai2 (snail family zinc finger 2)
- Srsf6 (serine and arginine-rich splicing factor 6)
- Stxbp4 (syntaxin binding protein 4)
- Tgm1 (transglutaminase 1, K polypeptide)
- Tincr (TINCR ubiquitin domain containing)
- Trp63 (transformation related protein 63)
- Twist2 (twist basic helix-loop-helix transcription factor 2)
- Vdr (vitamin D (1,25-dihydroxyvitamin D3) receptor)
- Yap1 (yes-associated protein 1)
- Zfp36 (zinc finger protein 36)
- Zfp36l1 (zinc finger protein 36, C3H type-like 1)

Gene set: GOBP_REGULATION_OF_KERATINOCYTE_PROLIFERATION
regulation of keratinocyte proliferation
Exact source: GO:0010837
